GOBP_MORPHOGENESIS_OF_A_POLARIZED_EPITHELIUM
Homo sapiens, MSigDB 2026.2.Hs, GO biological process

morphogenesis of a polarized epithelium

Exact source: GO:0001738

Members (28):
- AJAP1 (adherens junctions associated protein 1)
- OPHN1 (oligophrenin 1)
- INTU (inturned planar cell polarity protein)
- BRSK2 (BR serine/threonine kinase 2)
- SH3BP1 (SH3 domain binding protein 1)
- WDR1 (WD repeat domain 1)
- SYNE4 (spectrin repeat containing nuclear envelope family member 4)
- IFT54 (intraflagellar transport 54)
- ZDHHC7 (zDHHC palmitoyltransferase 7)
- RAB10 (RAB10, member RAS oncogene family)
- SAPCD2 (suppressor APC domain containing 2)
- YAP1 (Yes1 associated transcriptional regulator)
- MYO9A (myosin IXA)
- RHOA (ras homolog family member A)
- BRSK1 (BR serine/threonine kinase 1)
- PKHD1 (PKHD1 ciliary IPT domain containing fibrocystin/polyductin)
- PAFAH1B1 (platelet activating factor acetylhydrolase 1b regulatory subunit 1)
- SCRIB (scribble planar cell polarity protein)
- NHERF1 (NHERF family PDZ scaffold protein 1)
- CELSR1 (cadherin EGF LAG seven-pass G-type receptor 1)
- MSN (moesin)
- CAMSAP3 (calmodulin regulated spectrin associated protein family member 3)
- FUZ (fuzzy planar cell polarity protein)
- ACTB (actin beta)
- VANGL2 (VANGL planar cell polarity protein 2)
- ACTG1 (actin gamma 1)
- CDC42 (cell division cycle 42)
- WDPCP (WD repeat containing planar cell polarity effector)
